Organism: Homo sapiens
Source: CellMarker 2.0
Tissue: Heart
Condition: normal

Marker genes (1):
- PECAM1 (platelet and endothelial cell adhesion molecule 1): experiment (PMID 31582141)

Cell type: Late endothelial cell, Heart
Papers: KLF15-Wnt-Dependent Cardiac Reprogramming Up-Regulates SHISA3 in the Mammalian Heart. Journal of the American College of Cardiology 2019 (PMID 31582141)
